Organism: Rattus norvegicus
Source: miEAA, miRTarBase mature

microRNAs (1):
rno-miR-9a-5p

microRNA set: Npy2r
